Kinase: FGFR4 (fibroblast growth factor receptor 4)
Species: Homo sapiens
Database: KEA3, STRING library
Content: functional partners from STRING

Associated proteins (937):
A1BG-AS1, ABCB1, ABCB11, ABCB4, ABCB5, ABCC2, ABCC3, ABCC4, ABCG2, ABCG5, ABCG8, ACACA, ACACB, ACLY, ACTB, ACVR1B, ACVR2B, ADIPOQ, AFF3, AFP, AGRN, AHR, AIP, AKR1B1, AKR1B10,
AKR1B15, AKR1C1, AKR1C2, AKR1C3, AKR1C4, AKT1, AKT2, AKT3, ALB, ALK, AMBP, AMH, ANGPT1, ANGPT2, ANGPT4, ANKRD13B, ANOS1, APLP2, APOA1, APOA5, APOB, APOC2, APOC3, APOD, APOE,
APOH, APP, APTX, ARAF, AREG, ARID1A, ARNT, ASGR1, ASGR2, ASXL3, ATM, ATP5MK, ATP6V0D1, ATP8B1, AXL, BAAT, BAIAP2L1, BANK1, BCOR, BCS1L, BDNF, BECN1, BICC1, BIRC5, BMP2,
BMP4, BMP5, BMP6, BMP7, BMP8A, BMP8B, BMPR1A, BMPR1B, BMS1, BOC, BRCA1, BRCA2, BTK, C8B, CADM3, CADM4, CAMK2B, CASP3, CASR, CBL, CBLB, CBLC, CCDC6, CCK, CCN2,
CCNA2, CCND1, CCND2, CCNE1, CD101, CD22, CD2AP, CD40LG, CD44, CDC25A, CDC25B, CDC42, CDC50B, CDH1, CDH17, CDH2, CDHR1, CDK4, CDK6, CDK9, CDKN1B, CDKN2A, CDKN2B, CDKN2C, CDNF,
CDR2, CDX2, CFLAR, CFP, CHL1, CHRD, CHUK, CIT, CLDN3, CLEC11A, CLEC18A, CLK1, CNTN1, CNTN2, CNTN3, CNTN4, CNTN5, CNTN6, COL11A1, COL11A2, COL16A1, COL18A1, COL1A1, COL1A2, COL2A1,
COL3A1, COL4A1, COL4A2, COL4A4, COL4A5, COL4A6, COL5A1, COL5A2, COL6A3, COL6A6, COL7A1, CRB1, CRB2, CREB1, CREB3L3, CREBBP, CRIPTO, CRK, CRKL, CSF1, CSMD3, CSPG4, CTNNB1, CTTN, CXCL12,
CXCL14, CXCR4, CYP24A1, CYP27A1, CYP27B1, CYP2B6, CYP39A1, CYP3A4, CYP7A1, CYP7B1, CYP8B1, DAB2IP, DAZAP1, DCBLD2, DCN, DCT, DHH, DIO2, DKK1, DLL1, DLX1, DLX2, DMP1, DOCK1, DOCK2,
DOCK3, DOCK4, DOCK5, DOK1, DOK2, DOK3, DOK4, DOK5, DOK6, DR1, DRD1, DUSP12, DUSP4, DUSP6, DUSP7, DUSP9, DVL1, DVL2, DVL3, E2F4, ECM2, ECT2, ECT2L, EFNA1, EFNA2,
EFNA3, EFNA4, EFNA5, EFNB1, EGF, EGFLAM, EGFR, EGR1, EIF2AK3, ELMO3, ELN, EML4, EMX1, EMX2, ENPP1, ENTHD1, ENTPD2, EP300, EPAS1, EPCAM, EPHA1, EPHA2, EPHA3, EPHA4, EPHA5,
EPHA6, EPHA7, EPHB1, EPHB2, EPHB3, EPHB4, EPHB6, EPN1, EPN2, EPN3, EPS15, EPS15L1, EPS8, EPS8L2, ERBB2, ERBB3, ERBB4, EREG, ESR1, ESRP1, ESRP2, ETS1, ETV1, ETV4, ETV5,
EWSR1, EYA2, EYS, FABP6, FAM193B, FANCA, FASN, FAU, FBXO17, FBXW7, FCGRT, FGA, FGF1, FGF10, FGF11, FGF12, FGF13, FGF14, FGF16, FGF17, FGF18, FGF19, FGF2, FGF20, FGF21,
FGF22, FGF23, FGF3, FGF4, FGF5, FGF6, FGF7, FGF8, FGF9, FGFBP1, FGFR2, FGFR3, FGFRL1, FGG, FIBP, FLRT2, FLRT3, FLT1, FLT3, FLT3LG, FLT4, FMN1, FN1, FOS, FOXA1,
FOXA2, FOXA3, FOXC1, FOXD3, FOXJ1, FOXM1, FOXO1, FOXO3, FOXO4, FRK, FRS2, FRS3, FST, FUT1, FYN, FZD1, FZD10, FZD2, FZD4, FZD5, FZD6, FZD7, FZD8, FZD9, FZR1,
G6PC1, GAB1, GABARAP, GABARAPL1, GABARAPL2, GALNT3, GAPDH, GAS1, GATA3, GATA4, GATA5, GATA6, GBA2, GCG, GDF11, GDF3, GLI1, GLI2, GLI3, GLIS2, GLUL, GNAS, GNAT3, GNL1, GPBAR1,
GPC1, GPC2, GPC3, GPC4, GPC5, GPC6, GPS2, GPT, GRAP, GRAP2, GRAPL, GRB2, GRB7, GREM1, GRHL2, GRM1, HAPLN2, HBEGF, HGF, HGFAC, HHEX, HIF1A, HMCN1, HMCN2, HMGCR,
HMGCS1, HMX1, HNF4A, HOXA2, HOXA5, HOXA7, HOXB9, HRAS, HS2ST1, HSPG2, IBSP, IDH1, IFT88, IGDCC3, IGF1, IGF1R, IGF2, IGF2R, IGFALS, IGFBP1, IGFBP2, IGFBP5, IGFBP7, IGFBPL1, IGSF3,
IGSF8, IHH, IKZF1, IL17RD, IL6, INHBA, INHBC, INHBE, INS, INSR, IP6K3, IPMK, IRS1, IRX2, IRX4, ISG15, ISL1, ISLR, ITCH, ITGA6, ITGA7, ITGA8, ITGB1, ITGB2, ITGB3,
ITGB6, ITGB7, ITPKB, ITPR3, JAG1, JAG2, JAK2, JUN, KDELR2, KDR, KDSR, KIDINS220, KIF21A, KIT, KITLG, KL, KLB, KLF3, KLRG2, KRAS, KRT18, KRT19, KRT4, KRT5, KRT8,
KRT80, L1CAM, LAPTM4B, LCT, LCTL, LDLR, LEP, LOXL2, LRFN3, LRIT1, LRIT3, LRP1B, LRP5, LRRC24, LRRC26, LRRIQ1, LRRK1, LRRK2, LRRTM1, MAD1L1, MAFG, MAG, MALRD1, MAMDC4, MANF,
MAP1LC3A, MAP1LC3B, MAP1LC3B2, MAP1LC3C, MAP2K1, MAP2K2, MAP2K3, MAP2K5, MAP2K7, MAP3K5, MAP3K9, MAPK1, MAPK14, MAPK3, MAPK8, MAPKAPK3, MAZ, MBL2, MDM2, MDM4, MEGF10, MEN1, MEPE, MET, MKI67,
MLLT11, MLXIPL, MMP13, MMP14, MMP3, MMP7, MMP9, MNX1, MOCS3, MRTFA, MSH2, MST1R, MSX1, MSX2, MTOR, MTTP, MUSK, MXD3, MXRA8, MYBL2, MYC, MYCN, MYF5, MYF6, MYO18A,
MYOD1, MYOG, NANOG, NAV3, NCAM1, NCAM2, NCK1, NCK2, NDST1, NDST2, NDST3, NDST4, NEDD4, NEDD4L, NEDD8, NEDD8-MDP1, NEK6, NEK7, NES, NEURL1, NEURL1B, NEUROD1, NEUROG2, NF1, NF2,
NFASC, NGF, NHERF1, NHSL1, NISCH, NKX2-1, NKX2-3, NKX2-4, NOG, NOSTRIN, NOTCH1, NOTCH2, NOTCH2NLA, NOTCH3, NOTCH4, NPC1L1, NPM1, NR0B2, NR1H3, NR1H4, NR1I2, NR1I3, NR2E1, NR3C1, NR5A2,
NRAS, NRCAM, NRG3, NRP1, NRP2, NSD1, NSD2, NTF3, NTF4, NTN1, NTN3, NTN5, NTNG1, NTNG2, NTRK1, NTRK2, NTRK3, OASL, ONECUT1, OR6C1, PARK7, PARP4, PAX2, PAX3, PAX6,
PAX7, PCK2, PDGFA, PDGFB, PDGFC, PDGFD, PDGFRA, PDGFRB, PECAM1, PF4, PF4V1, PGF, PGM3, PGR, PGRMC2, PHEX, PHLPP2, PI3, PIK3AP1, PIK3C2G, PIK3CA, PIK3CB, PIK3CD, PIK3CG, PIK3R1,
PIK3R2, PIK3R3, PINK1, PKM, PLAUR, PLCB1, PLCB2, PLCB3, PLCB4, PLCD1, PLCD3, PLCD4, PLCE1, PLCG1, PLCG2, PLCH1, PLCH2, PLCL1, PLCL2, PLCZ1, PLD1, PON1, POPDC1, POU4F1, POU5F1,
PPARA, PPARG, PPIG, PPP1R3E, PPP2R2B, PRAME, PRKAR1A, PRKN, PRL, PROM1, PROX1, PTCH1, PTEN, PTGFRN, PTGS2, PTH, PTH1R, PTK2, PTK2B, PTK7, PTPN11, PTPN12, PTPN13, PTPN6, PTPRD,
PTPRF, PTPRH, PTPRQ, PTPRS, PTTG1, PXN, RAD23A, RAD23B, RAD54L, RAF1, RAP2A, RASA1, RASAL2, RASSF1, RBFOX1, RBFOX2, RBFOX3, RBM24, REM1, REV1, RFX2, RGS12, RHD, RHOA, RIPK1,
RIPK4, RNF41, ROBO1, ROBO2, ROBO3, ROBO4, ROCK1, ROR1, ROR2, RORA, ROS1, RPL3, RPL3L, RPS27A, RRAS2, RTN4R, RTN4RL1, RTTN, RUNX2, RYK, SCARB1, SCD, SDC1, SDC2, SDC3,
SDC4, SF1, SFRP1, SFRP2, SFTPC, SH2B2, SH3BP4, SH3GL1, SH3GL2, SH3GL3, SH3GLB1, SH3GLB2, SH3KBP1, SHANK1, SHANK2, SHC1, SHC2, SHC3, SHC4, SHH, SHOC2, SIGLEC1, SIN3A, SIN3B, SIX1,
SLC10A1, SLC10A2, SLC16A9, SLC20A2, SLC27A5, SLC2A1, SLC2A2, SLC34A1, SLC34A3, SLC35F4, SLC39A5, SLC51A, SLC51B, SLCO1A2, SLCO1B1, SLCO1B3, SLIT3, SMAD2, SMAD3, SMAD4, SMAD5, SMAD6, SMARCA4, SMARCB1, SMN1,
SMN2, SMO, SMURF1, SMURF2, SNAI1, SNAI2, SNCA, SOCS2, SOS1, SOS2, SOX17, SOX2, SOX9, SPINT1, SPOCK2, SPP1, SPRY1, SPRY2, SPRY3, SPRY4, SPTBN5, SRC, SREBF1, SREBF2, SST,
SSTR2, STAT1, STAT3, STAT5A, STAT5B, STK11, SULF1, SULT2A1, SYNGAP1, TAB3, TACC1, TACC3, TBX1, TBX18, TBX2, TBX3, TBX4, TBXT, TCF19, TCF7L2, TEAD2, TEC, TERT, TFAP2A, TGFA,
TGFB1, TGFB1I1, TGFB2, TGFB3, TGFBR1, TGFBR2, TGFBR3, TJP2, TKTL1, TMEM184A, TMEM45B, TMX1, TONSL, TP53, TPBG, TRAF6, TRAF7, TRPV5, TSC1, TSC2, TSPAN3, TTN, TTYH2, TWIST1, TYMS,
TYRO3, UBA52, UBB, UBBP4, UBC, UBD, UBL4A, UBL4B, UBL7, UBQLN1, UBQLN2, UBQLN3, UBQLN4, UBQLNL, UCP1, UGDH, UGT1A1, UGT1A6, UGT1A8, UGT2B4, UNC5A, UNC5C, USH2A, USHBP1, USP8,
VAV3, VDR, VEGFA, VEGFB, VEGFC, VEGFD, VENTX, VPREB1, VSTM4, VWA1, VWA7, WDR62, WDR87, WNT1, WNT10B, WNT11, WNT16, WNT2, WNT2B, WNT3, WNT3A, WNT4, WNT5A, WNT5B, WNT6,
WNT9A, WNT9B, WT1, WWP1, WWP2, YAP1, YES1, ZFAND4, ZMYM2, ZNF19, ZNF22, ZNF703
